Compound: JNK Inhibitor VIII
Species: Homo sapiens
Database: DSigDB
Evidence: kinase inhibitor profiling, RBC panel

Targets (1):
- MAPK9 (mitogen-activated protein kinase 9): 6.45% of control activity at 0.5uM
